Gene class: DNA replication inhibitor
Species: Homo sapiens
Database: Human Protein Atlas

Genes (2):
- GMNN (geminin DNA replication inhibitor)
- TTF1 (transcription termination factor 1)
